# Oculoskeletodental Syndrome

Organism: Homo sapiens
Source: Rat Genome Database disease ontology annotations
Evidence codes: IAGP association of genotype and phenotype

Genes annotated directly (1):
- PIK3C2A (phosphatidylinositol-4-phosphate 3-kinase catalytic subunit type 2 alpha): IAGP from ClinVar; IAGP from OMIM; IAGP from ClinVar PMID:25741868; 1 more

Identifier: DOID:9006582
Synonyms: CATARACTS, EARLY-ONSET, WITH SKELETAL AND DENTAL ANOMALIES; OCSKD; OCULOCEREBRODENTAL SYNDROME; PIK3C2A-RELATED CONDITION
Parent terms: is a cataract; is a Facies; is a Tooth Abnormalities
